LOC400043
Homo sapiens, miEAA, NPInter mature

microRNAs (10):
hsa-miR-4458, hsa-miR-106a-3p, hsa-miR-4500, hsa-miR-1271-3p, hsa-miR-196b-3p, hsa-miR-379-3p, hsa-miR-3529-5p, hsa-miR-96-5p, hsa-miR-182-3p, hsa-miR-760
